Menke-Hennekam Syndrome 2
Homo sapiens, Rat Genome Database disease ontology annotations

Menke-Hennekam syndrome-2 (MKHK2) is a congenital disorder characterized by variable impairment of intellectual development and facial dysmorphisms. Feeding difficulties, autistic behavior, recurrent upper airway infections, and hearing impairment are also frequently seen. (OMIM)

Identifier: DOID:9000493
Synonyms: MKHK2
Parent terms: is a Menke-Hennekam Syndrome
Evidence codes: IAGP association of genotype and phenotype

Genes annotated directly (1):
- EP300 (EP300 lysine acetyltransferase): IAGP from ClinVar; IAGP from OMIM; IAGP from ClinVar PMID:18414213; 4 more
